# Actinic keratosis

Organism: Homo sapiens
Source: Enrichr library PheWeb 2019
Set type: genes mapped to variants associated with a trait
Resource: http://pheweb.sph.umich.edu/

Genes (36):
- NFE2L3 (NFE2 like bZIP transcription factor 3)
- TEK (TEK receptor tyrosine kinase)
- PAFAH1B1 (platelet activating factor acetylhydrolase 1b regulatory subunit 1)
- EXOC2 (exocyst complex component 2)
- SLC6A15 (solute carrier family 6 member 15)
- PPARA (peroxisome proliferator activated receptor alpha)
- RBFOX1 (RNA binding fox-1 homolog 1)
- CHMP4B (charged multivesicular body protein 4B)
- PELI1 (pellino E3 ubiquitin protein ligase 1)
- KSR2 (kinase suppressor of ras 2)
- CHST12 (carbohydrate sulfotransferase 12)
- SLC35F3 (solute carrier family 35 member F3)
- LAMB4 (laminin subunit beta 4)
- HTR2C (5-hydroxytryptamine receptor 2C)
- TSNARE1 (t-SNARE domain containing 1)
- ATP8A1 (ATPase phospholipid transporting 8A1)
- PERM1 (PPARGC1 and ESRR induced regulator, muscle 1)
- CTD-3088G3.8
- NOCT (nocturnin)
- SEL1L (SEL1L adaptor subunit of SYVN1 ubiquitin ligase)
- VSTM2B (V-set and transmembrane domain containing 2B)
- UTRN (utrophin)
- PLD5 (phospholipase D family member 5)
- SLC45A2 (solute carrier family 45 member 2)
- UQCRFS1 (ubiquinol-cytochrome c reductase, Rieske iron-sulfur polypeptide 1)
- CCDC68 (coiled-coil domain containing 68)
- IRF4 (interferon regulatory factor 4)
- RP11-723G8.2
- FMN1 (formin 1)
- AC074091.13
- TXNRD2 (thioredoxin reductase 2)
- YTHDF3 (YTH N6-methyladenosine RNA binding protein F3)
- ADRA2B (adrenoceptor alpha 2B)
- FOXF1 (forkhead box F1)
- PIGU (phosphatidylinositol glycan anchor biosynthesis class U)
- BOD1L1 (biorientation of chromosomes in cell division 1 like 1)
